Organism: Homo sapiens
Source: Harmonizome dataset JASPAR Predicted Human Transcription Factor Targets 2025
Set type: transcription factor
Association: target gene-transcription factor associations predicted using known transcription factor binding site motifs
Measurement: association by computational motif search

Genes (1755):
H4C15, CD163L1, H2BC4, CRLF2, TSBP1, H3C7, RGPD3, LBHD1, ISY1-RAB43, STK4, MAB21L2, KRTAP6-2, SLC39A13-AS1, SINHCAF, MED23, BTN2A2, OR4F15, OR51V1, C4BPA, OGFOD1, SOAT2, NXT2, OCRL, TAF11L14, TCEAL7,
ZNF620, ZNF619, SHC1, GRIK5, ZNF213, DEUP1, SCN1A, ZRANB2, TECTB, OR9Q2, SERPINA2, SIRPG, FMO4, VWA2, RNFT2, PLRG1, SCNN1G, ENPP3, NUDT19, RFPL4B, ARFIP1, RNF150, GYPE, CHURC1-FNTB, BUB1B-PAK6,
OR10G8, RNASE6, CENPK, CPAMD8, POLR1B, SOCS4, HMSD, TERB2, TAS2R8, MRPL1, OR2A25, BARD1, OR8U3, PCDHA4, DSPP, SH3D19, EXOSC4, FEZF2, SNX7, KRTAP3-1, GRIA4, DMTF1, CHGA, HJV, YTHDC2,
IL17F, EXOC4, CKS1B, SRFBP1, NPHP1, R3HCC1L, RBMXL2, KRTAP20-2, AKAP9, OR10G4, KRTAP5-11, CPLX2, OR5D18, TOX4, NUBP2, LACTB, CHCHD5, LRRC37A3, VPS13C, MSANTD3-TMEFF1, TRIM26, TMLHE, PCDHB9, RORA, OAS1,
GNAO1, TAF11L7, BCL11B, F5, LPL, CEP152, AHSA1, VIPAS39, IFNA8, PTPRZ1, PRR20G, OR5W2, SLC22A10, RNF138, CDH13, SIPA1L2, RNASE7, ANGPTL1, HDAC2, MSLN, SPRING1, EFCAB5, CCDC163, DDX53, SLC25A16,
H2AC21, NME9, BCHE, OR52B4, CEP192, OR6K2, CSTA, GNG11, PFDN4, FRMD4A, TMED7-TICAM2, MTMR2, PPM1G, H2AC4, VXN, FAM110A, CD3D, LHX8, CATSPER2, ZNF705A, SULT1C4, TRPC6, LETMD1, DCAF8L2, ARMC3,
ARL4A, PPWD1, RNASEL, UBA6, LCE3C, YIPF6, ADAMTS3, PPIAL4E, SLC38A1, OR10AD1, MINDY4, SLC1A4, LCOR, OMA1, DNAAF3, ERAP1, NPS, PCDHA13, NMBR, VTA1, PARP1, ITPRIP, ZNF175, PTGER2, EPX,
CD1C, RNLS, SMOX, DPP10, TNRC6B, LY6E, MCRS1, PRPF40B, SMIM26, TENT2, LRRC66, ANKRD37, UBOX5, LZIC, NMNAT1, EBF4, ANKMY2, PLA2G4A, TNFSF13B, DNAJC17, FEM1C, FCSK, PRKAA1, HPGD, PLPPR2,
DNAJC24, DCDC1, SRPRB, KRTAP22-2, PPIL2, POLR1D, PRKACB, BDH2, ZSCAN12, IL36RN, SUN3, APOBEC3A_B, GPSM2, VPS33A, KIF23, SNAP23, ZNF106, NKAPL, ASXL1, OR2T5, AFF3, ATXN7L3B, GPR55, NFKBIZ, HEY1,
TAFA1, FASTKD5, GJD3, RAB43, HOXA3, OR10A7, H2BC13, NTS, OR51I1, METAP1, KIAA0825, ARHGEF9, ZNF160, CCDC172, HTRA2, ZFAND6, ACACB, UBE3D, EPS8, ERLEC1, SUPT16H, HS6ST2, MXD1, PCDHB16, BAZ2B,
DDX49, SPATA13, COQ8A, PRKAB1, NDUFA5, CEACAM21, RBM8A, RSPRY1, PSME3IP1, YY2, LDLR, MS4A6E, ABCA9, DEFB132, BTBD8, OR6C70, PCDHGB2, OR2B6, LIF, ITPKA, RAD52, ERC1, MARVELD1, OR10W1, NOP16,
UBE2U, HAUS1, ATP5F1A, CELA2B, ZFYVE27, TBCCD1, COL4A6, COL4A5, CCDC190, TXN2, NDNF, DUSP28, PCDHB12, EPAS1, FBP1, OR4K3, SLF1, PLEKHG1, CDC25B, CENPB, COPG1, CCNH, ZNF22, COPS2, GALK2,
CCDC91, S100B, RNF7, MBD3L2B, PCDHA10, SLCO6A1, ZP2, PLCB1, ATP6V1H, DUSP19, LRRCC1, GAP43, TNFSF10, CDCA5, SMPDL3A, TAS2R16, MED27, MAGEA11, FAM43A, TMEM179, ASB7, LINS1, NPY2R, CCNJ, DBT,
CSNK1A1, GET1, ATG12, YWHAB, USP53, UST, TTC39A, NIFK, SND1, DAAM1, PDYN, HMGXB3, RNF144B, RFTN2, LSM3, CEP83, CHST7, PHC3, MRPS18C, AKAP14, OR4C16, PGAP1, PAPPA2, GPRC5D, GTF3A,
RNF2, OR52I2, CORO7-PAM16, SH3BGRL, HMGN5, COLEC10, ARMCX5-GPRASP2, PDSS2, PEX26, SLC25A2, POTEB3, PAPPA, PKN2, ITPKB, SPIRE2, FAM111A, HMGCR, SLCO1B3, MYO3B, KRTAP6-1, ASCL4, ODAD2, BPNT1, KLHL20, PCP4,
AKR1C1, GNA12, GUCA2A, CR1, INTS10, CCT8, OR11H2, HMHB1, PRDM13, ERC2, OR11L1, RCOR3, PARP4, LINC02762, MMAA, ABHD16A, DEFB115, NDUFA8, FOLR2, MYRFL, TIRAP, GUCY1A1, NPBWR1, FBXL5, OR2G6,
TAF11L13, RAG1, KCNMB3, SLIT3, CPO, ZNF562, RPS6, TPPP2, EIF4EBP2, CTU1, SEMA6D, OR4A16, KRTAP19-7, DYDC2, HOMER2, HMGCS2, SLC25A35, PCDHB10, ABCB1, CD33, SUGCT, SEPTIN14, FBF1, YTHDF1, CS,
ICAM1, LIMCH1, MACROH2A2, MRPS18A, OR1J1, PJA1, GPR34, NDUFB7, GLYAT, GABRA6, PDE6D, FEZ2, OR2AP1, MC2R, CTNNA3, MRPL48, PICALM, VDAC2, OR11H7, SLC35A3, RRS1, FILIP1, SOFU1, OR6T1, ZNF407,
FMNL3, TIGD6, CRYBB2, CYB561A3, SERPINB3, CLEC1B, RNF169, TM4SF1, IQCF3, RAB12, TG, SULF1, KHDC3L, EPCIP, CC2D2A, PTP4A2, OR52L1, CNOT3, MSANTD3, PIWIL2, AVEN, HLA-DOA, CRABP1, SLC25A27, CYP39A1,
BOLA1, OR2B2, SMUG1, TRIQK, TBC1D31, TMEM106A, DNAJC19, WDHD1, PPARG, DUS4L, DLC1, MANBA, SENP8, R3HCC1, PPAN-P2RY11, XAGE1A, TCP1, OR4E1, GP1BA, KLF11, CARD16, TRIM59, ZNG1B, EPRS1, CLEC4A,
CRACR2A, ZNF462, TMSB15C, ADCYAP1, DSG4, YPEL1, HTR3B, ST6GALNAC5, VCAM1, S100PBP, HCAR2, SPATA17, HINFP, RXFP3, KLHL8, PDE4D, OR52E4, ARTN, OVOL2, FUZ, TAAR8, MRPL15, TXLNG, CD99, CCDC149,
VEGFD, STRIP1, UBN2, DOK1, LSR, SYT1, PPIAL4C, ID4, DDI2, PCDHB3, COIL, PCDHA7, TOP2A, OR8D1, BMPER, ANKRD66, AFF4, POLR3F, PRR23D2, CTSV, DYNLRB2, CARNMT1, FAM168B, PCDHGC3, NIPAL1,
DNAJC13, DPH6, CNTN1, OPA3, PCDHA8, EXD2, OR2L5, OR5T3, DIRAS3, GPHB5, AVPR1B, GTSF1, LURAP1L, OR10S1, EMC2, OR2M7, ALX1, ADAMTS19, FAM228B, SF3B6, SMCP, WSCD1, NLGN1, CHRM5, TSKU,
SMIM17, TANK, N4BP2, PCSK5, KERA, TRAM1L1, HLA-DQB2, FAM53C, HECA, PRPS1L1, ZNF76, GPD2, ZMYM6, SNRPA1, MRPL54, RAD51C, HAS2, SUV39H1, OR4N2, GULP1, PSD3, MRPS22, ELOVL6, MORF4L2, MOGAT2,
DEFB113, C1QTNF3, PGGT1B, RHAG, CDH15, PNLDC1, OXR1, GIMAP8, ACSL4, CRBN, GFRA1, COPS3, PTK2, GPR15, COL4A2, LHFPL1, PLPP6, SUMO4, IQUB, ACKR4, SMIM44, PCDHGC4, SLC48A1, GLIPR1L1, SPTSSA,
OR13C9, NUDT21, COG4, SRP19, MYPN, GABRA1, ATG10, FPGT-TNNI3K, ANGPTL7, STEAP2, CCDC61, PTPRK, DRC8, KRTAP20-1, KHNYN, ZFP42, STX4, SPATA9, UTP3, PPP1R2, HS6ST3, CEP15, WDR82, KRT3, TTR,
MTSS2, PATL2, B2M, ZNF396, FAT4, LILRB4, KRTAP21-2, KRT222, HPSE2, RUBCN, TNIP3, RERG, PNPLA3, MICAL1, SYTL5, BEST3, SCYGR2, KLF7, ZDHHC2, CABYR, DYNC1I2, SLC27A6, LGALS12, ANO5, BCL2L15,
NCF4, COQ5, RASSF4, TGFBR1, WDR26, USP17L10, PKN1, CPE, OR4P4, TAF13, MKKS, CYBRD1, OXSR1, ELP3, GTF2H2, COPE, ARMCX3, SHKBP1, LNX2, THBS2, TMEM186, ASCL1, SLC25A18, KCNAB2, CFAP43,
POTEB, YJEFN3, MYO1H, PRPF4, CDC26, CD163, NAA20, COX14, ZNF705B, CFHR1, OR51B4, TRIM24, OPN1MW3, LRTM1, GFI1, TAF1L, DNM3, CRIPT, OR10A3, TDO2, KRTAP10-3, AGXT2, ERBB2, NOP14, ZWILCH,
PTPRF, LIN7C, STX7, OR51L1, GOSR1, PMEL, ZNF552, LIPM, CFAP97D1, MTF2, SUPT6H, DECR1, OR6C2, WDR12, LEAP2, GRPEL1, DCLRE1B, OTUB1, HIPK1, TTC36, SAA2-SAA4, SAA2, SPSB2, GAL3ST1, POTEG,
CLHC1, GSTA5, MKLN1, BLTP1, ZCCHC10, OSGEPL1, ATF6, PLG, NPRL3, NOL10, SMIM30, SLC22A6, CCL14, ARHGEF7, ERMARD, DYNLT2, THADA, OR10A6, GPC2, COL12A1, CD2AP, GOLM1, HACD4, SERTAD4, CLDN20,
ANTXR1, VPS52, RPS18, OR5M10, SULT1C3, LIPC, ANKS4B, VWA5A, GPC5, OR51A4, GLYATL3, CNOT10, SHBG, AHR, PYROXD1, ADPRS, PIK3R4, CRIPTO3, CPT1C, SMIM18, RGS1, OR10Q1, SCN2B, VMA22, MRPL42,
ZNF436, SREBF2, ASXL2, TMEM131, PDAP1, BUD31, PLEKHO1, EPCAM, GRAP2, ARID3B, MAGEB17, KLF18, TUB, FKBP1C, EGF, DDX18, OR5M8, CLDN5, NPTN, LOC102724023, POF1B, MITD1, MRPL30, IL7, GPR174,
TENM3, COX15, ELMO2, TUBA8, EPB42, RCAN1, HOXD9, CXCR1, GEMIN6, RIPK2, HPGDS, TMED5, USP13, FAM20B, WFDC11, EYS, LEMD3, HSD17B13, DCLRE1C, LCE4A, CFAP54, ZFYVE19, PFDN6, SDCBP, SPAG1,
KCNRG, ZFYVE9, AGL, MMP26, ACOT1, FAM180A, UQCRQ, CIP2A, OOSP1, PIGK, NEUROD4, AP3S1, VPS25, NDUFA12, LYRM7, AGMO, CTSL, APOBEC3B, OPRPN, LDHD, TRUB1, AHCYL2, LINC02893, RSPO3, MRPS10,
IL6ST, PCDHA3, CP, VGF, MFSD1, SIRPB1, ERH, ARMC8, DGAT2, CD36, ITM2B, EP300, SLC6A1, MALSU1, PRPF6, TLR8, ETV4, SNX2, SSU72L5, RAD18, UNC13B, ZBED8, CAPN10, PDE12, MMP27,
HNRNPC, SLAIN2, ACE2, SRBD1, CDK16, KDM3B, OR5P2, GATC, TRIAP1, ARNT2, BCR, FBXO45, FOXN3, OSBPL1A, CHST10, SCYGR10, GJA5, H2AB2, ZNF596, SRP14, MYCBP, SNX5, SNF8, POLDIP3, MYH1,
EEIG2, RPS24, FARS2, LYRM4, KRTAP13-3, FBXO22, LCE1F, SERTM2, LNX1, TRMT2B, AKIRIN2, PPP2R5B, PTPN9, KL, EXOC1, CYP3A4, SLC25A17, NOD1, KLRB1, SYCP2L, SART3, HIGD2A, CSF2RB, REP15, KRTAP5-2,
DDX60, KEL, RALGPS2, MYL12A, SSU72L3, KRT84, LIAS, RPL9, BMP15, TPD52L3, ZNF572, ANO6, CELF2, HELQ, PLAC9, FAM186A, NMUR2, XIRP1, TGFB2, ASPSCR1, TMEM207, FGF20, LEO1, MMP1, TXLNB,
ETDC, PLPPR3, SETD7, OR4K1, ZFPL1, UQCRC2, NEGR1, PRAMEF14, ZBED6, ZC3H11A, ITGB1BP1, OR52I1, SELENOF, ALG9, ARF3, KANTR, MYH4, OLFM3, GSPT2, HASPIN, GPR65, OR13C3, OR4M2B, POU3F3, VAV1,
GBE1, GPA33, BRF2, TEKTL1, NECTIN4, GPRASP1, TAS2R41, CD69, IFNE, SPDYE12, CFI, VSIG1, CACNA1D, ANTXRL, CFH, HMMR, NUDCD2, POLH, CSNK2A2, RBL1, SMC1A, NUP205, TARM1, ABHD1, RNF5,
TLE6, EYA3, RTRAF, PTPMT1, ITGA2B, PLAG1, TEX19, TCEAL2, HPCAL1, UBQLNL, FCRLB, SLC25A15, KLRC2, XPC, RAB5A, EFHB, NPVF, FANCE, POLG2, USP38, KLRC1, MORN5, CSTL1, CNIH1, TARP,
GPATCH8, HIF1AN, GSTM5, SLC44A5, ANGPT2, PCDHB14, CHCHD4, INO80E, OR4A5, SHF, OR52D1, CSNK2A2IP, MFN1, KAT14, OR10A5, STEAP4, STYXL2, EIF3D, BCKDHB, OR13C4, ZFP69B, OR7D2, ZNF484, TNKS2, MPLKIP,
OR5K3, RUBCNL, CDC73, AUP1, ATOH1, BRCC3, LHFPL5, CEP290, TMTC3, PPT2, TIA1, OR51F1, FCF1, AREL1, APLF, LTV1, MICOS10, KRT12, CSTPP1, KBTBD12, DMXL1, SLC16A9, LRCH2, BNC2, SERPINI2,
ADGRB3, GABRG2, CAMSAP2, PLEKHA5, OR13C2, OR10V1, DNM2, PLEKHG7, COG3, KBTBD8, PIGH, FAM153A, OR1S1, POLR1E, OR6C6, DFFA, ADNP, EPHA3, DHPS, SPDL1, CD48, CLEC7A, TCEAL1, CCNT2, CASD1,
ZNF445, TGM3, TSSK4, USP30, ADGRD1, BCAT1, GRID2, IL12B, RPS29, PPT1, ZBTB14, RNF148, MYH2, G0S2, PGK2, SPANXA2, NDUFA2, RAB7A, CDK5, PPCS, MGP, FDPS, KLHL40, GEMIN8, MMP19,
BAZ1B, LMOD3, SENP1, KIFAP3, MGME1, USP47, PCDH17, UBAP1L, RTL5, DRAM2, OR1B1, TADA2B, CHAF1A, ITLN2, RESP18, METTL14, NCAPG, ROPN1L, OR4N5, ATP10B, NLRP1, NBPF4, ACP7, TNFRSF19, SCHIP1,
TET2, SLC33A2, UTP23, IFI16, MRPL16, BRIX1, OR5B12, DNAJA2, BOD1L1, CASP1, SRCAP, FBL, KRTAP3-2, NUDT12, ZNF541, CTXN3, HEXA, SLC5A10, AGAP9, TAS2R38, MRPL13, IFT57, CHRNA5, DPM1, MOCS3,
CASP2, OR2L13, GDPD4, OSR2, IL33R, IL18R1, CAMK2A, MS4A15, IRF5, DIDO1, XPO6, KRT85, IFNA13, OR51T1, CSAG2, CENPVL1, CNIH4, GIMAP2, CLDN8, NICN1, UGGT1, JARID2, OR8H3, HNRNPH3, UVRAG,
TXNIP, RIBC1, CSRNP3, CSP2, OR6M1, FOXN4, CLTCL1, H2AC11, OR8G3, KBTBD3, CACNA1C, MCM10, C1QBP, SLC25A19, TEC, RGS7BP, VAPB, DCX, SLC39A1, MTFR1, SNX14, PSMD8, UGT2A3, SUPT4H1, SHOC2,
SLC8A1, SLC40A1, ODR4, WWP2, CYP2C18, GTF2IRD1, SAMD5, SLC9A4, RASSF8, SH2D2A, NCF1, OR8H1, SLC43A3, LRFN4, GTF2F2, RBP3, IPO11, TMEM220, MACROH2A1, UBE2Z, IFT56, EVX1, ZNF706, WFDC13, NME7,
BLZF1, SLC41A3, HARBI1, GXYLT1, RRH, METTL6, BLK, ANAPC11, TCN1, BAAT, GOLT1A, SIRPD, NAV2, TRIM31, USP27X, ACSS3, CEP135, TSACC, RAPGEF5, MIX23, RXFP2, NPSR1, SERPINB4, CCNL1, GCHFR,
PAGE2, PNKD, ANAPC16, HRNR, OR1S2, GNB5, ABCA6, NTNG2, RALB, ZNF75A, S100G, DEFB1, GMPS, OR4A47, CNGA2, AREG, AP1G1, PRAMEF1, LAMB3, GPR87, NAALADL2, ARMCX4, LRP1B, PNLIPRP3, AGTR2,
DDX60L, RSL24D1, TAF11L6, TAF11L3, TAF11L4, MGAT4A, CLEC2A, LMNB2, AUH, OR1D5, MRPL37, LRRTM1, KLRC4-KLRK1, ATP2C1, PPP1R9B, CA9, OR6P1, LANCL2, MRPL10, LRRC46, PGC, PRAMEF8, MOCS1, RNF182, KDM5C,
XPO4, GOT2, SLC35A1, MYRIP, RAB1A, ADPGK, SARNP, ZNF548, KRTAP5-10, ZNF770, CPB2, MEDAG, PRR3, CALN1, DAGLB, KDELR2, ZNF366, PRSS16, IFIT2, ETS1, ERICH1, OR51M1, ATL1, TELO2, OMD,
LY6K, BAALC, NLRP4, KPRP, DPEP2, CNTN5, DCAF12, IL37, SLC26A11, BTN3A3, AXDND1, MAN1A1, CPB1, ZNF253, MED25, TRMT10A, MTTP, NCBP1, TSTD2, ZNF707, UTP14C, MAT2B, ODAM, SMIM8, ZBTB7C,
RANBP17, SDF2L1, ABCF3, SYF2, CLCN2, DEFB103A, THNSL1, SELENOP, ATP1A2, PPP1R27, HSPA9, ARHGEF6, ATP5PO, H2AC19, CBY3, PPP2R3C, PRAMEF7, EIF3F, HERC3, RAMAC, BBOX1, ZNF384, CENPO, ITFG1, MYF5,
DUSP18, EOGT, TRAF6, CCSER2, MCOLN1, ACOD1, STEEP1, ASS1, OR4C5, CCDC18, SLC19A3, ZNF391, EIF3B, SNX8, KDM1A, TEX46, TRAPPC3L, RFX5, UBE2D1, DAD1, HDAC6, PRAMEF2, SPINK13, PATE4, CASP12,
LHX9, SPACA3, DHDDS, OSBPL6, NDUFC1, TRIP11, KLK2, PDIA2, ALKBH1, SLIRP, AIFM2, TRIM38, UMAD1, POLK, HNMT, PUS10, IL18RAP, HLA-DRB1, PCDHGA12, NAGLU, TBC1D32, DAW1, CYP7B1, AGPS, NFE2L2,
SLC7A6OS, PRMT7, RAD23A, GCSAML, TAS2R39, ZNF547, NXF3, ERN2, LRR1, KCNE4, ACSM4, SERPINB11, WTAP, GABRE, GAPT, FAM13A, WDR35, OR51I2, CETN1, OR14L1, FANCL, FOLR3, CDH2, ZNF117, RPS4Y2,
HAUS6, IRF2-DT, PCDHGA1, ALDH3B2, UBXN4, AASDHPPT, TRABD2A, PDK4, EPN1, PDE4C, KIF16B, HLA-DOB, LPIN3, TFF2, ZKSCAN2, XPNPEP2, TMPRSS13, CCDC122, CEACAM6, CDKN1B, GPR146, SERPINC1, LHFPL3, PCNX4, CUZD1,
MINDY3, PHOX2B, CARD6, GRAMD1B, CEP126, NSUN7, FABP7, CMAS, MEST, FAM181A, PLEKHA3, EBF1, KRT38, KRT31, MTX2, CTRC, FBXO40, HCAR3, PTPRM, NBDY, TIMM10, MBNL2, FABP6, TIMM21, SLC9B2,
MAPK8IP3, SPRR2B, ZNF567, CLASP1, GPR88, SLC17A8, ADH6, BFSP1, DSTN, RTKN2, SCPPPQ1, ACIN1, DMRT3, CCNT1, ZMYND15, FUT8, FGFBP1, MSS51, MARK2, ARL11, SH2D1B, ZNF577, CASC3, JPT1, NLRP13,
SPX, KCNK2, MYF6, ICE1, PCDHB7, PROK2, TMPRSS11D, DUSP16, POLR1A, AP1AR, WAS, MS4A1, ANAPC13, LRRN1, TRAK2, DBF4B, SEC24C, SEPTIN2, EEF1AKMT4-ECE2, VAC14, PROCR, FTHL17, CYSLTR2, IL17RD, ALDOC,
NOX1, RAB11A, ARPC2, SNX12, VASP, AGFG2, OR5M9, CUL1, IL2RA, CPHXL, PSMD3, CTSS, CAMK4, KCNK18, DIAPH2, GDF3, TLR10, PARP8, PPIAL4A, PLN, CHMP6, ISLR2, OR13A1, SLC25A37, CD101,
NR3C1, TSPAN32, ERCC4, GPR61, RBAK-RBAKDN, PFKFB2, TP63, IL23A, PDXDC1, GABRA2, KCTD1, PSEN1, ZBTB39, JAKMIP2, OR5D13, PLAAT1, XAGE5, OR8J3, DZANK1, SLC66A3, MRPL18, DCTN1, PRR20E, OR51E2, OR51C1,
TCEAL8, BOD1, GUCY2F, NOB1, CNTN2, RO60, RIOK3, ZNF101, PHF3, SLC16A10, RPL22L1, TRMT11, ESD, RNPS1, OARD1, TRIM22, SLC10A2, PLAA, MOB4, RLBP1, MS4A4E, GDNF, SKAP1, EDEM3, WDR76,
MFAP1, BNIP2, ALG10B, SV2A, TRAIP, CCDC88C, CUL4B, PSMA8, PPY, FURIN, LOC101928965, DEFA1B, DEFA3, DEFA1, TRPS1, FAM163A, SETMAR, RICTOR, FUBP3, HLA-DMB, SCUBE2, SF3B3, MAST2, MYC, SERPINF1,
EIF4G2, CWH43, MYCBP2, RNF123, RFXAP, ID2, OR2A2, NALF1, IL17D, LRIT2, LRP12, PTCH1, SERTM1, ODF4, WWOX, GOSR2, GJA10, NLGN4X, CR2, ULBP1, CASP8, SLCO1B1, TMEM214, EXOC2, PANX3,
PIK3C3, EBPL, METTL3, SPATA31D4, SPATA31D3, SPATA31D1, RNF128, TOPBP1, ZNF304, ERCC5, TAS2R10, ZZZ3, LRP10, AK4, TMEM165, CCDC28A, ZNF317, MAPKAPK2, MTERF1, FKBP15, SLC31A1, ZPLD1, KBTBD11, HELB, HOXB4,
ADGRF1, OR2J2, INTS6, NTF3, SPINK5

Gene set: ERF::HOXB13
Link: https://jaspar.elixir.no/matrix/MA1937.2
